# BPNT1

Organism: Homo sapiens
Source: Enrichr library BioPlex 2017
Set type: proteins that physically interact with the named protein or belong to its complex
Resource: http://bioplex.hms.harvard.edu/

Genes (49):
MTIF2, MTO1, MYO9B, PDPR, TBC1D9B, TUBA4A, CHDH, GTPBP10, LOC81691, MTG2, FEM1B, RNASEH2A, NFS1, NARS2, MOCS1, POLG, NUDT19, PPOX, GFM2, MCM8, PC, PRORP, TOP3A, LRCH2, CPS1,
SDR39U1, ACSF2, VARS2, DYNC2I1, MICU2, SARS2, MTG1, FDXR, CDC6, TRADD, ACAD10, RSAD1, APOL2, AUH, NSUN4, LARS2, MYO9A, PDF, TUBB3, HSPA8, CTSH, ABHD18, NDUFAF7, PTPMT1
